Organism: Homo sapiens
Source: Harmonizome dataset NURSA Protein Complexes
Set type: protein complex
Association: protein-protein complex associations by identification of protein in complex recovered using IP-MS
Measurement: protein complex by immuno-precipitation followed by mass spectrometry

Genes (117):
- HNRNPM (heterogeneous nuclear ribonucleoprotein M)
- EEF2 (eukaryotic translation elongation factor 2)
- CLTC (clathrin heavy chain)
- ELAVL1 (ELAV like RNA binding protein 1)
- EIF4A1 (eukaryotic translation initiation factor 4A1)
- YBX1 (Y-box binding protein 1)
- C8orf33 (chromosome 8 open reading frame 33)
- LDHB (lactate dehydrogenase B)
- RPL8 (ribosomal protein L8)
- HNRNPA3 (heterogeneous nuclear ribonucleoprotein A3)
- ITPR1 (inositol 1,4,5-trisphosphate receptor type 1)
- U2AF2 (U2 small nuclear RNA auxiliary factor 2)
- MTDH (metadherin)
- RIF1 (replication timing regulatory factor 1)
- HNRNPA1L2 (heterogeneous nuclear ribonucleoprotein A1 like 2)
- FLNB (filamin B)
- FLNC (filamin C)
- ILF2 (interleukin enhancer binding factor 2)
- ADNP (activity dependent neuroprotector homeobox)
- SNRNP200 (small nuclear ribonucleoprotein U5 subunit 200)
- HSPA8 (heat shock protein family A (Hsp70) member 8)
- TPM1 (tropomyosin 1)
- CFAP410 (cilia and flagella associated protein 410)
- CHD4 (chromodomain helicase DNA binding protein 4)
- HNRNPUL2 (heterogeneous nuclear ribonucleoprotein U like 2)
- EEF1D (eukaryotic translation elongation factor 1 delta)
- ACTG1 (actin gamma 1)
- RPS3A (ribosomal protein S3A)
- AIMP1 (aminoacyl tRNA synthetase complex interacting multifunctional protein 1)
- ZC3HAV1 (zinc finger CCCH-type containing, antiviral 1)
- HSPA5 (heat shock protein family A (Hsp70) member 5)
- CPS1 (carbamoyl-phosphate synthase 1)
- TPM3 (tropomyosin 3)
- FBN2 (fibrillin 2)
- SF3B1 (splicing factor 3b subunit 1)
- EIF2S1 (eukaryotic translation initiation factor 2 subunit alpha)
- RPL7 (ribosomal protein L7)
- HSPA6 (heat shock protein family A (Hsp70) member 6)
- LDHA (lactate dehydrogenase A)
- HNRNPU (heterogeneous nuclear ribonucleoprotein U)
- NUP35 (nucleoporin 35)
- THRAP3 (thyroid hormone receptor associated protein 3)
- DDX17 (DEAD-box helicase 17)
- MCM4 (minichromosome maintenance complex component 4)
- MATR3 (matrin 3)
- SNRNP70 (small nuclear ribonucleoprotein U1 subunit 70)
- GTF3C5 (general transcription factor IIIC subunit 5)
- S100A7 (S100 calcium binding protein A7)
- PRPF40A (pre-mRNA processing factor 40A)
- SPAG9 (sperm associated antigen 9)
- VARS1 (valyl-tRNA synthetase 1)
- IQGAP1 (IQ motif containing GTPase activating protein 1)
- FLNA (filamin A)
- EPRS1 (glutamyl-prolyl-tRNA synthetase 1)
- ZBTB5 (zinc finger and BTB domain containing 5)
- PKM (pyruvate kinase M1/2)
- RPSA (ribosomal protein SA)
- TKT (transketolase)
- HNRNPK (heterogeneous nuclear ribonucleoprotein K)
- LMNA (lamin A/C)
- CHMP4B (charged multivesicular body protein 4B)
- EEF1B2P3 (eukaryotic translation elongation factor 1 beta 2 pseudogene 3)
- PHB2 (prohibitin 2)
- RBM39 (RNA binding motif protein 39)
- SRRM2 (serine/arginine repetitive matrix 2)
- RPL13 (ribosomal protein L13)
- DDX5 (DEAD-box helicase 5)
- NEK1 (NIMA related kinase 1)
- HSPA1L (heat shock protein family A (Hsp70) member 1 like)
- CC2D1A (coiled-coil and C2 domain containing 1A)
- TRIM28 (tripartite motif containing 28)
- HNRNPA1 (heterogeneous nuclear ribonucleoprotein A1)
- NUP155 (nucleoporin 155)
- TPRKB (TP53RK binding protein)
- UBC (ubiquitin C)
- GAPDH (glyceraldehyde-3-phosphate dehydrogenase)
- MYH9 (myosin heavy chain 9)
- SQSTM1 (sequestosome 1)
- HNRNPAB (heterogeneous nuclear ribonucleoprotein A/B)
- ZMYM3 (zinc finger MYM-type containing 3)
- HNRNPA2B1 (heterogeneous nuclear ribonucleoprotein A2/B1)
- HSP90AA1 (heat shock protein 90 alpha family class A member 1)
- ATAD3A (ATPase family AAA domain containing 3A)
- PABPC1L (poly(A) binding protein cytoplasmic 1 like)
- DHX9 (DExH-box helicase 9)
- DMAP1 (DNA methyltransferase 1 associated protein 1)
- PABPC4 (poly(A) binding protein cytoplasmic 4)
- CCS (copper chaperone for superoxide dismutase)
- SFXN1 (sideroflexin 1)
- HNRNPC (heterogeneous nuclear ribonucleoprotein C)
- LRRFIP1 (LRR binding FLII interacting protein 1)
- RBM25 (RNA binding motif protein 25)
- ANXA2 (annexin A2)
- RPLP0 (ribosomal protein lateral stalk subunit P0)
- ALYREF (Aly/REF export factor)
- ETNK2 (ethanolamine kinase 2)
- TARDBP (TAR DNA binding protein)
- LMNB1 (lamin B1)
- HSPA9 (heat shock protein family A (Hsp70) member 9)
- RBMX (RNA binding motif protein X-linked)
- PHB1 (prohibitin 1)
- TCP1 (t-complex 1)
- SYNCRIP (synaptotagmin binding cytoplasmic RNA interacting protein)
- CCT5 (chaperonin containing TCP1 subunit 5)
- LUC7L3 (LUC7 like 3 pre-mRNA splicing factor)
- DYNC1I2 (dynein cytoplasmic 1 intermediate chain 2)
- ACIN1 (apoptotic chromatin condensation inducer 1)
- SSBP3 (single stranded DNA binding protein 3)
- HNRNPD (heterogeneous nuclear ribonucleoprotein D)
- RPS3 (ribosomal protein S3)
- SRSF7 (serine and arginine rich splicing factor 7)
- SSBP4 (single stranded DNA binding protein 4)
- NUCLEOLIN (nucleolin multifunctional protein)
- ZMYM4 (zinc finger MYM-type containing 4)
- ZNF326 (zinc finger protein 326)
- SPTBN1 (spectrin beta, non-erythrocytic 1)
- ACTC1 (actin alpha cardiac muscle 1)

Gene set: BL695 (CC2D1A)
